abnormal nk cell number
Mus musculus (genes given as human orthologs), Harmonizome dataset MPO Gene-Phenotype Associations

deviation in the number of lymphocytes that can spontaneously kill a variety of target cells without prior antigenic activation via germline encoded activation receptors, and also regulate immune responses via cytokine release and direct contact with other cells (Mammalian Phenotype Ontology, MP_0008043)

Link: http://www.informatics.jax.org/searches/Phat.cgi?id=MP:0008043
Set type: phenotype
Association: gene-phenotype associations from phenotyping studies of knockout mice
Measurement: association by various assays depending on phenotype

Genes (94):
- ACP2 (acid phosphatase 2, lysosomal)
- AIM2 (absent in melanoma 2)
- APC (APC regulator of Wnt signaling pathway)
- ARID4A (AT-rich interaction domain 4A)
- ASNS (asparagine synthetase (glutamine-hydrolyzing))
- ATF2 (activating transcription factor 2)
- BACH2 (BACH transcriptional regulator 2)
- BCL2L11 (BCL2 like 11)
- CARD11 (caspase recruitment domain family member 11)
- CCR5 (C-C motif chemokine receptor 5)
- CHRNA9 (cholinergic receptor nicotinic alpha 9 subunit)
- CLK1 (CDC like kinase 1)
- CX3CR1 (C-X3-C motif chemokine receptor 1)
- CXCR4 (C-X-C motif chemokine receptor 4)
- DDX27 (DEAD-box helicase 27)
- DKK3 (dickkopf Wnt signaling pathway inhibitor 3)
- E2F4 (E2F transcription factor 4)
- EBI3 (Epstein-Barr virus induced 3)
- ELF4 (E74 like ETS transcription factor 4)
- ENTPD1 (ectonucleoside triphosphate diphosphohydrolase 1)
- EOMES (eomesodermin)
- ETS1 (ETS proto-oncogene 1, transcription factor)
- FARSA (phenylalanyl-tRNA synthetase subunit alpha)
- FAS (Fas cell surface death receptor)
- FLT3 (fms related receptor tyrosine kinase 3)
- FLT3LG (fms related receptor tyrosine kinase 3 ligand)
- FOXO3 (forkhead box O3)
- GIMAP1-GIMAP5 (GIMAP1-GIMAP5 readthrough)
- GSE1 (Gse1 coiled-coil protein)
- HBP1 (HMG-box transcription factor 1)
- ID2 (inhibitor of DNA binding 2)
- IDE (insulin degrading enzyme)
- IFNAR1 (interferon alpha and beta receptor subunit 1)
- IFNAR2 (interferon alpha and beta receptor subunit 2)
- IFNE (interferon epsilon)
- IKZF1 (IKAROS family zinc finger 1)
- IL15 (interleukin 15)
- IL15RA (interleukin 15 receptor subunit alpha)
- IL18 (interleukin 18)
- IL2RG (interleukin 2 receptor subunit gamma)
- IL6 (interleukin 6)
- INPP5D (inositol polyphosphate-5-phosphatase D)
- IRF1 (interferon regulatory factor 1)
- JAK3 (Janus kinase 3)
- KDM4C (lysine demethylase 4C)
- KMT2E (lysine methyltransferase 2E (inactive))
- LCP2 (lymphocyte cytosolic protein 2)
- LEP (leptin)
- LIMK2 (LIM domain kinase 2)
- LTA (lymphotoxin alpha)
- MIER1 (MIER1 transcriptional regulator)
- MMP12 (matrix metallopeptidase 12)
- NCR1 (natural cytotoxicity triggering receptor 1)
- NFIL3 (nuclear factor, interleukin 3 regulated)
- NFKB1 (nuclear factor kappa B subunit 1)
- NIPAL3 (NIPA like domain containing 3)
- NLK (nemo like kinase)
- NPC2 (NPC intracellular cholesterol transporter 2)
- OTUB2 (OTU deubiquitinase, ubiquitin aldehyde binding 2)
- P2RX5 (purinergic receptor P2X 5)
- PRKDC (protein kinase, DNA-activated, catalytic subunit)
- PRPSAP2 (phosphoribosyl pyrophosphate synthetase associated protein 2)
- PTPRC (protein tyrosine phosphatase receptor type C)
- PYCARD (PYD and CARD domain containing)
- RAG1 (recombination activating 1)
- RHBDD3 (rhomboid domain containing 3)
- RHOH (ras homolog family member H)
- RNASE10 (ribonuclease A family member 10 (inactive))
- RORC (RAR related orphan receptor C)
- S1PR1 (sphingosine-1-phosphate receptor 1)
- S1PR5 (sphingosine-1-phosphate receptor 5)
- SEPTIN8 (septin 8)
- SETDB1 (SET domain bifurcated histone lysine methyltransferase 1)
- SETMAR (SET and mariner transposase domain methyltransferase)
- SMS (spermine synthase)
- SPNS2 (SPNS lysolipid transporter 2, sphingosine-1-phosphate)
- STAT5A (signal transducer and activator of transcription 5A)
- STAT5B (signal transducer and activator of transcription 5B)
- TBX21 (T-box transcription factor 21)
- TCF3 (transcription factor 3)
- TMEM127 (transmembrane protein 127)
- TNFRSF10A (TNF receptor superfamily member 10a)
- TNFSF12 (TNF superfamily member 12)
- TNFSF15 (TNF superfamily member 15)
- TOX (thymocyte selection associated high mobility group box)
- TRDMT1 (tRNA aspartic acid methyltransferase 1)
- TUSC2 (tumor suppressor 2, mitochondrial calcium regulator)
- TXNIP (thioredoxin interacting protein)
- WAS (WASP actin nucleation promoting factor)
- XPA (XPA, DNA damage recognition and repair factor)
- XPNPEP1 (X-prolyl aminopeptidase 1)
- ZBTB1 (zinc finger and BTB domain containing 1)
- ZEB1 (zinc finger E-box binding homeobox 1)
- ZNF205 (zinc finger protein 205)
